# positive regulation of chemotaxis

Organism: Homo sapiens
Source: Harmonizome dataset GO Biological Process Annotations 2025
Set type: biological process
Association: gene-biological process associations from curated gene annotations
Measurement: association by literature curation

Any process that activates or increases the frequency, rate or extent of the directed movement of a motile cell or organism in response to a specific chemical concentration gradient. (Gene Ontology, GO_0050921)

Genes (47):
- ADAM17 (ADAM metallopeptidase domain 17)
- AIF1 (allograft inflammatory factor 1)
- CCL19 (C-C motif chemokine ligand 19)
- CCL21 (C-C motif chemokine ligand 21)
- CCL26 (C-C motif chemokine ligand 26)
- CCR2 (C-C motif chemokine receptor 2)
- CDH13 (cadherin 13)
- CXCR3 (C-X-C motif chemokine receptor 3)
- DSCAM (DS cell adhesion molecule)
- EDN2 (endothelin 2)
- EDN3 (endothelin 3)
- F2RL1 (F2R like trypsin receptor 1)
- F3 (coagulation factor III, tissue factor)
- F7 (coagulation factor VII)
- FGF13 (fibroblast growth factor 13)
- FGFR1 (fibroblast growth factor receptor 1)
- HSPB1 (heat shock protein family B (small) member 1)
- IL6 (interleukin 6)
- IL6R (interleukin 6 receptor)
- KDR (kinase insert domain receptor)
- LGMN (legumain)
- MDK (midkine)
- MEGF8 (multiple EGF like domains 8)
- NRP1 (neuropilin 1)
- NTRK3 (neurotrophic receptor tyrosine kinase 3)
- P2RX4 (purinergic receptor P2X 4)
- P2RY12 (purinergic receptor P2Y12)
- PDGFB (platelet derived growth factor subunit B)
- PDGFRA (platelet derived growth factor receptor alpha)
- PDGFRB (platelet derived growth factor receptor beta)
- PPM1F (protein phosphatase, Mg2+/Mn2+ dependent 1F)
- PRKD1 (protein kinase D1)
- PRKD2 (protein kinase D2)
- PTN (pleiotrophin)
- RARRES2 (retinoic acid receptor responder 2)
- SEMA5A (semaphorin 5A)
- SLTM (SAFB like transcription modulator)
- SMOC2 (SPARC related modular calcium binding 2)
- STX3 (syntaxin 3)
- STX4 (syntaxin 4)
- TGFB1 (transforming growth factor beta 1)
- THBS1 (thrombospondin 1)
- TMSB4X (thymosin beta 4 X-linked)
- TREM2 (triggering receptor expressed on myeloid cells 2)
- VEGFA (vascular endothelial growth factor A)
- XCL1 (X-C motif chemokine ligand 1)
- ZNF580 (zinc finger protein 580)

Link: http://amigo.geneontology.org/amigo/term/GO:0050921
